microtubule plus-end directed mitotic chromosome migration
Bos taurus, Gene Ontology annotations

The cell cycle process in which chromosomes that are laterally attached to one or more mitotic spindle microtubules migrate towards the spindle equator via plus-end-directed movement along the microtubules. This process is part of mitotic metaphase plate congression.

Identifier: GO:0099606
Synonyms: plus-end directed chromosome gliding
Parent terms: is a microtubule-based movement; is a chromosome localization; is a establishment of localization in cell; is a establishment of organelle localization; is a mitotic cell cycle process; part of mitotic metaphase chromosome alignment
Aspect: biological process
Evidence codes: IEA electronic annotation

Genes annotated directly (1):
- CENPE (centromere protein E): involved in, IEA
